Compound: MARAVIROC
Species: Homo sapiens
Database: Probes & Drugs

Targets (9):
- OPRM1 (opioid receptor mu 1): biochemical pActivity 6.71
- CCR5 (C-C motif chemokine receptor 5): antagonist; biochemical pActivity 8.52; cellular pActivity 8.82; drug target
- ADRA2A (adrenoceptor alpha 2A): biochemical pActivity 4.7
- KCNH2 (potassium voltage-gated channel subfamily H member 2): biochemical pActivity 4.82; cellular pActivity 4.1
- KCNQ1 (potassium voltage-gated channel subfamily Q member 1): cellular pActivity 4.2
- CYP2C9 (cytochrome P450 family 2 subfamily C member 9): biochemical pActivity 4.84
- KCNE1 (potassium voltage-gated channel subfamily E regulatory subunit 1): cellular pActivity 4.2
- SLC47A1 (solute carrier family 47 member 1): cellular pActivity 4.76
- CYP3A4 (cytochrome P450 family 3 subfamily A member 4): biochemical pActivity 5.17
